Compound: ML193 Analog
Species: Homo sapiens
Database: Probes & Drugs

Targets (5):
- MEN1 (menin 1): biochemical pActivity 4.9
- KMT2A (lysine methyltransferase 2A): biochemical pActivity 4.9
- MAPT (microtubule associated protein tau): biochemical pActivity 4.4
- AMPC: biochemical pActivity 4.55
- GPR55 (G protein-coupled receptor 55): biochemical pActivity 6.3
